Organism: Homo sapiens
Source: Human Reference Atlas ASCT+B tables
Organ: allen brain
References: Bakken, Trygve E et al. 2021. “Comparative Cellular Analysis of Motor Cortex in Human, Marmoset and Mouse.” Nature 598 (7879): 111–19. https://doi.org/10.1038/s41586-021-03465-8.; https://doi.org/10.1038/s41586-021-03465-8

Gene markers (3):
LOC100506497, ABI3BP, KCNH8

Cell type: Inh L1-2 VIP SCML4, allen brain
Located in: Primary motor cortex
